Organism: Homo sapiens
Source: ChEA3 tissue library, skin
Content: genes co-expressed with the factor in samples of this tissue

Co-expressed genes (300):
RPS20P22 DDX50P1 CDK4P1 TOR1AIP2 PIGFP2 ZNF667 SERPINA10 ZNF846 AC092570.4 RP11-177A2.5 PIGP CTD-2554C21.2 SKP1 RP11-804M7.1 RP4-635E18.9 ZNF326 SH2D6 CDIN1 CFL1P1 ZSCAN12 RRN3P1 SLC14A2 LYRM2 SETP7 LILRA2
AC093642.5 TTC14 RP11-229P13.2 SEC22B KIAA1586 WFDC8 NOS2P3 CPLANE1 GOLGA6L22 GAPDHP15 YWHAQP5 RICTOR SEPTIN7 NIBAN3 DLEU1 IAH1 MOB1A GVQW1 SMU1 CSNK1A1 GALR1 SDCBPP3 RP13-130D24.1 PDE6A EIF4EP2
ZNF136 RP11-153I24.5 BBIP1 GNAI3 IFT25 BSND VN1R82P RP11-722G7.1 RPL21P3 RP11-366M4.1 NUDT19 CYP3A43 STRC RP11-365F18.3 PHAF1 CACYBPP2 ZNF233 F2RL3 RP11-648O15.1 CH17-472G23.2 TBC1D15 C17orf75 MIER1 EIF2S3 LRRC37A5P
IYD SVOP IRAK1BP1 PLA2G2C POLR2J4 ATG12 ST8SIA5 ZNF528 TVP23A CACUL1 TVP23C ABCC13 CEACAM22P MISO1 AC016712.1 OTOA PSTK RP11-169L17.3 TZMP1 SPIRE2 HAUS2 RP11-123C21.2 NPM1P42 ZNF558 EEF1B2P3
RP11-203I2.2 ABCB9 RP11-193H5.2 MAGEB10 CRYBB2P1 MDS2 DMBT1L1 AOX2P HNRNPCP3 CDH18 ANXA13 TLK1 SYCP1 FAM47E RP11-100N21.1 ST13P4 PPP5D1P RP11-177B4.1 ZNF225 ZIM3 ARHGDIG PTEN ZNF654 CTD-2542C24.2 RP11-777J24.1
NBPF17P ZNF470 TIMM21 SPIB ZNF566 RPL7P47 CYP20A1 ARL17B CMC1 PABPC1P11 CNGB3 RP13-483F6.2 SLC39A9 ZNF20 AIRE MTCYBP2 PLEKHD1 CTD-2311M21.2 RPL17P50 MAPT RP11-182J1.11 AC063976.7 ZNF257 RP11-484L7.2 YWHAEP1
AC010886.2 CCDC90B BCL2L15 TRBV26OR9-2 BMS1P2 PSMG2 TAF1L GCSAML PTGR2 WDR17 CAPZA1 ZNF549 ZNF557 ZNF559 TOMM20P3 FRRS1L SPCS2P4 ZFR2 SIGLEC8 SLC24A2 ANKRD36B MTRR NPM1P19 SLC6A6P1 OTUD6A
FTLP2 LY9 RPS3AP39 SEPSECS KLHL35 PPP1R12BP2 TRAPPC13 GAPDHP41 MTCO1P25 OLA1P3 CABYR SDS RPL21P42 ZNF382 RP11-79P5.10 APOF SCN3B RP3-449O17.1 ZNG1B SCAND2P ZNF789 ZNF230 RP11-453N18.1 EXOSC7 KCNK3
CALM2 BHMT TMPRSS11BNL RDH16 KIAA0586 ABCC6 CTD-2576D5.2 CMC2 SLC25A41 PDCD6IPP2 KLB CXorf38 TEDDM1 ATP1A4 ELOC FRG1DP PARP4P3 HPF1 TTC16 HCAR1 MSANTD1 RP11-483G21.3 RPL7P27 SLC9A6 DOCK8-AS1
RP11-553K23.2 SKP1P1 AC110926.4 RP11-252A24.2 CTCFL OR13I1P PTPN2P2 TMEM89 HELB SLC25A5P1 RP11-286N22.8 SLC5A5 SEPTIN14 CTD-2301A4.3 TMC2 EYA3 RP5-1000K24.2 SLC51A C4BPB BLOC1S3 TMEM35B FOXL2NB C6orf163 RPS6P20 MKRN9P
A1BG AC008072.1 KRT18P59 RPL21P7 ZNF239 RPL23AP87 RP11-208P4.1 C12orf60 NIT1 RPL7AP12 CHP1 CTRC APOOP4 RPL7P59 SRARP SLA2 RP11-294O2.1 RP11-398J16.1 EED FRG1HP LHFPL5 AGGF1P1 CCDC192 LLPH HSPA8P1
NPAP1 ZSCAN26 PDILT RPAIN RP11-9J18.1 ASB18 FAM106A ZNF451 TMEM236 AC009967.3 GTF2H5 MTPAP CATIP CERT1 AC006386.1 AC012005.1 SIGLEC11 METTL15 GAPDHP38 LILRA6 ZBED5 HSPA8P18 GLIPR1L2 HAMP FTLP3

Transcription factor: MTERF1 (mitochondrial transcription termination factor 1)
